glial cell projection
Gallus gallus, Gene Ontology annotations

A prolongation or process extending from a glial cell.

Identifier: GO:0097386
Parent terms: is a plasma membrane bounded cell projection
Child terms with annotated genes: astrocyte projection (8)
Aspect: cellular component
Evidence codes: IBA biological aspect of ancestor; IEA electronic annotation

Genes annotated directly (4):
- CNTF (ciliary neurotrophic factor): is active in, IBA
- CRB1 (crumbs 1, cell polarity complex component): located in, IEA
- FYN (FYN proto-oncogene, Src family tyrosine kinase): located in, IEA
- GFAP (glial fibrillary acidic protein): located in, IEA

Further genes annotated to more specific terms (7):
ADGRG1, HEPACAM, MLC1, PINK1, SLC1A2, SLC7A11, SYT4
